Organism: Mus musculus
Source: Alliance of Genome Resources disease annotations
Evidence codes: IEA electronic annotation

Associated genes (1):
- Npr2 (natriuretic peptide receptor 2): implicated via orthology, IEA based on NPR2 (Hsa)

Disease: Miura type epiphyseal chondrodysplasia
A bone developmental disease characterized by tall stature, scoliosis and macrodactyly of the great toes that has material basis in heterozygous mutation in the NPR2 gene on chromosome 9p13.
Identifier: DOID:0070316
Synonyms: ECDM; Miura type of epiphyseal chondrodysplasia; tall stature-scoliosis-macrodactyly of the great toes syndrome; tall stature-scoliosis-macrodactyly of the halluces syndrome
Parent terms: is a autosomal dominant disease; is a bone development disease; is a osteochondrodysplasia
